Organism: Sus scrofa
Source: Gene Ontology annotations
Aspect: molecular function
Evidence codes: IEA electronic annotation

Genes annotated directly (1):
- NIT1 (nitrilase 1): enables, IEA

GO term: deaminated glutathione amidase activity
Catalysis of the reaction: N-(4-oxoglutarate)-L-cysteinylglycine + H2O = 2-oxoglutarate + L-cysteinylglycine.
Identifier: GO:0110050
Parent terms: is a hydrolase activity, acting on carbon-nitrogen (but not peptide) bonds, in linear amides
